IRF1 (interferon regulatory factor 1)
Homo sapiens, ChEA3 tissue library, breast

Content: genes co-expressed with the factor in samples of this tissue

Co-expressed genes (300):
LGALS4, WARS1, TRIM31, GBP1, BATF2, KRT20, TM4SF4, TAP1, SFTA2, NTSR1, GCNT3, NMUR2, PSMB9, LGALS17A, GBP4, ETV7, NUB1, XXBAC-BPG170G13.31, CXCL11, TRIM15, ITPKA, SPINK1, LAP3, HNF4G, MYRF,
ANXA10, PARP14, IL22RA1, TRIM69, FUT4, GBP5, TAP2, SP140L, HOXB9, IFI35, GBP2, PTGES3P1, CALML4, SP100, PSMB10, ISG20, APOL1, CASP8, DTX3L, CIITA, EFNA2, NLRC5, APOL2, NMI, LAT2,
HKDC1, APOL6, HLA-E, EPS8L3, EPSTI1, IL32, MUC13, TRIM22, NOX1, ACKR4, TSPAN8, SAMHD1, BCL2L14, HLA-F, MX2, RFFL, APOL3, HCG4P5, RP11-88H1.1, ICAM1, APOBEC3G, ACSL5, ERAP2, SLFN5, LGALS9,
SNTB1, FLT3LG, NCKAP1L, MYRFL, AKNA, CD74, CD6, DENND3, PSMB8, TMEM266, EREG, WHAMM, NLRC3, MYO1F, PTPRH, XAF1, MLKL, ORAI2, CHAC1, ADAP1, FFAR4, CLEC2D, IKZF3, LAIR1, CLRN3,
ZNF674, NKAP, CASP10, SP110, PARP8, PTPN7, ZNF844, HINFP, BTN3A3, VAMP5, PARP9, ZNF154, PTPRC, PLAAT4, HLA-DMA, TMEM278, RNF19B, SAMD9L, LRRC57, PLEKHG2, SHFL, CCDC88B, CTD-3088G3.8, IGSF6, KCNG4,
RNF125, SLC7A7, RP11-339B9.1, TNFAIP8, MORN3, HLA-C, TLCD2, BCL2L15, RP11-216M21.1, LAMP3, S100P, IL10RA, ST3GAL2, HELB, NIBAN3, SH3BP2, APBA3, TRIM56, PLK3, APOBEC3D, HLA-DOA, FYN, MITD1, SLC15A3, CD38,
AGO3, GPX2, C3orf62, DDX60L, PRSS1, SNX29P2, GBP3, PLSCR1, LIPH, TRAF1, SLC25A34, CCDC38, ZC3H12D, JAK3, DAND5, CA5A, CXCR4, ZNF383, RAB42, IFNAR2, SLC52A1, CXCL10, CYP20A1, RAD51D, ZNF556,
SPN, NSRP1, SAG, MYO1G, CFLAR, NLRP12, HLA-B, FAM78A, ZNF677, BNIP3P28, ZNF554, PLA2G2D, RHBDF2, NME6, AP006285.1, AP006285.2, CD7, CYTIP, HNF4A, GTF2IRD2, ANKUB1, PML, SIGLEC8, CLIC5, MAP3K14,
ANKRD44, AL354828.1, RPS6KA5, CRX, IDO2, SLC7A14, C2orf92, TMEM106A, CYTH4, GUCA2A, CD53, TLR10, MEI1, MTHFR, PRDM1, CHST12, SLA, IGHVII-20-3, SMIM31, DOCK8, ANKRD45, ELMO1, OTUD6A, PNLIPRP1, TMEM150B,
RILPL2, XXBAC-BPG181B23.6, TNFRSF1B, ITGAX, TRAC, CSF2RA, LRRC2, CCNB3P1, AC005281.1, SLC11A1, RP11-58E21.1, PRXL2C, TRIM73, UBE2L6, SNX20, SPIB, CNKSR3, RASGRP3, LILRA2, VAV1, SLC26A8, TRIM38, ZNF665, MPV17L, GPR65,
ERN2, SEPTIN6, NLRP1, MPLKIP, MRPS17P1, IKZF1, ZNF570, CATSPERG, ZNF506, PYHIN1, DOCK2, CLNK, CD8A, ATP1A4, RCSD1, CROCCP3, XKR5, KCTD19, FBXO48, ZNF793, ZNF430, PTPN2, ADAM28, IFI44L, ZNF264,
NFAM1, CYLD, CNR2, LCP2, GTF2IP7, AC156455.2, TRIB1, PSPN, HAVCR2, CCL15, RP11-693N9.2, IL15RA, DACT3, PPP1R15A, POF1B, MTO1, FAM153B, DAPK2, AL354828.2, SPATS2L, SCML4, SNX15, VRK3, DRAXIN, SEMA4D
